Organism: Bos taurus
Source: Gene Ontology annotations
Aspect: biological process
Evidence codes: IBA biological aspect of ancestor; IEA electronic annotation; ISS sequence or structural similarity

Genes annotated directly (5):
- PPP1CA (protein phosphatase 1 catalytic subunit alpha): involved in, ISS; IEA
- TOX4 (TOX high mobility group box family member 4): involved in, IEA; ISS
- CCNT1 (cyclin T1): involved in, ISS; IEA
- CDK9 (cyclin dependent kinase 9): involved in, IEA; ISS
- CDK12 (cyclin dependent kinase 12): involved in, IBA; IEA

Genes annotated directly: involved in, IEA (8):
- ELL
- ZMYND8 (zinc finger MYND-type containing 8)
- PWWP2A (PWWP domain containing 2A)
- AFF1
- SUPT5H (SPT5 homolog, DSIF elongation factor subunit)
- GTF2F1 (general transcription factor IIF subunit 1)
- BTBD18 (BTB domain containing 18)
- LDB1 (LIM domain binding 1)

Genes annotated directly: involved in, IBA (4):
CDC73 CDK13 ELL3 G3X796

GO term: positive regulation of transcription elongation by RNA polymerase II
Any process that activates or increases the frequency, rate or extent of transcription elongation, the extension of an RNA molecule after transcription initiation and promoter clearance by the addition of ribonucleotides, catalyzed by RNA polymerase II.
Identifier: GO:0032968
Synonyms: positive regulation of RNA elongation from RNA polymerase II promoter; positive regulation of transcription elongation from RNA polymerase II promoter
Parent terms: is a positive regulation of DNA-templated transcription, elongation; is a regulation of transcription elongation by RNA polymerase II; is a positive regulation of transcription by RNA polymerase II
Regulates: positively regulates transcription elongation by RNA polymerase II
